Gene list: PMC4955732-NIHMS790110-supplement-2.pdf-13-MERTK MERTK
Species: Homo sapiens
Database: Enrichr library Rummagene kinases
Study: PMC4955732
Set type: gene sets mined from supplementary tables of open-access papers
Resource: https://rummagene.com/

Genes (41):
- AIM2 (absent in melanoma 2)
- CARHSP1 (calcium regulated heat stable protein 1)
- CD200 (CD200 molecule)
- CDC20 (cell division cycle 20)
- CDCA5 (cell division cycle associated 5)
- CDKL2 (cyclin dependent kinase like 2)
- CKS2 (CDC28 protein kinase regulatory subunit 2)
- COL6A3 (collagen type VI alpha 3 chain)
- CORO1B (coronin 1B)
- DUSP2 (dual specificity phosphatase 2)
- DUSP6 (dual specificity phosphatase 6)
- FAM167A (family with sequence similarity 167 member A)
- FBLN7 (fibulin 7)
- FKBP5 (FKBP prolyl isomerase 5)
- GADD45G (growth arrest and DNA damage inducible gamma)
- LIMS1 (LIM zinc finger domain containing 1)
- LRRC1 (leucine rich repeat containing 1)
- NAB1 (NGFI-A binding protein 1)
- NFATC1 (nuclear factor of activated T cells 1)
- NUDT7 (nudix hydrolase 7)
- NUSAP1 (nucleolar and spindle associated protein 1)
- PAQR4 (progestin and adipoQ receptor family member 4)
- PCLAF (PCNA clamp associated factor)
- PFKFB3 (6-phosphofructo-2-kinase/fructose-2,6-biphosphatase 3)
- PHGDH (phosphoglycerate dehydrogenase)
- PON2 (paraoxonase 2)
- PPP1CC (protein phosphatase 1 catalytic subunit gamma)
- PTTG1 (PTTG1 regulator of sister chromatid separation, securin)
- PTTG2 (pituitary tumor-transforming 2)
- PTTG3P (pituitary tumor-transforming 3, pseudogene)
- RAB27A (RAB27A, member RAS oncogene family)
- RNF19A (ring finger protein 19A, RBR E3 ubiquitin protein ligase)
- SCD (stearoyl-CoA desaturase)
- SERTAD2 (SERTA domain containing 2)
- SHISA2 (shisa family member 2)
- SLC25A46 (solute carrier family 25 member 46)
- SLC7A5 (solute carrier family 7 member 5)
- ST8SIA1 (ST8 alpha-N-acetyl-neuraminide alpha-2,8-sialyltransferase 1)
- STX11 (syntaxin 11)
- TOGARAM2 (TOG array regulator of axonemal microtubules 2)
- TOX (thymocyte selection associated high mobility group box)
